# infectious

Organism: Homo sapiens
Source: Harmonizome dataset GeneRIF Biological Term Annotations
Set type: biological term
Association: gene-biological term associations from literature-supported statements describing functions of genes
Measurement: association by literature curation

Genes (160):
MIR122, ATP6V0C, PER2, CSNK2A1, CD6, GNB3, RPS6KB1, DUSP1, CPT1A, M6PR, JUN, FURIN, MRC1, CAV1, IL6, HLA-DRB1, CD28, CD14, GPA33, IL1B, NAMPT, FCAR, NCR3LG1, CCNT1, MOV10,
ANXA2, IL12B, LY96, LTF, MIR155, ERN1, TNFSF10, TNFSF13, FCN2, APOBEC3G, LEP, TMPRSS2, IFNL3, FCGR2A, CXCL8, CTBP1, CD244, TP53, EGFR, ERVFRD-1, TREM1, MASP2, IL10, GC, PTPN22,
NR1H3, HLA-A, CLEC1B, FOXP3, TNF, SH2D1A, TSC2, MICA, F5, MTOR, C4B, SIGLEC1, IL9, EIF2AK2, CRP, TMPRSS4, ABCE1, IL13, VDR, FTH1, MYC, CD4, IL22, UNC13D, NPPB,
TLR2, HLA-G, LBP, DEFA5, VPS18, PTGS2, CXCL10, IL2RA, SAMHD1, HP, DDX56, ARF1, PRNP, IDO1, DDX6, MAPK14, CALCA, CHMP3, CXCL12, TLR4, GAS6, NUCLEOLIN, FLT3LG, VPS4A, MMP2,
C4A, APOL1, CCR3, HPX, IFNG, MIF, HNRNPD, PLIN3, CYP3A5, TNFSF13B, MBTPS1, FOS, GSTT1, CCL3, CD209, STAU1, TNNT2, S100A9, IL21, PKM, LILRB1, RSAD2, ZC3H12A, MBL2, XPO1,
PPP1R15A, IQGAP1, DDX17, PLAU, TGFB1, IL1RN, IL15, HLA-B, TNNI3, TLR1, PTX3, MX1, CD81, UBE2I, RAG1, MON2, MT-ND1, F8, RAG2, TNFRSF11B, SGPL1, CISH, HAVCR2, CCR5, SAA1,
IFNB1, GSTM1, TIRAP, ANGPT2, LDLR, HAMP, SCARB1, IL2, NCR3, APOE
